abnormality of cochlea
Homo sapiens, Harmonizome dataset HPO Gene-Disease Associations

An abnormality of the cochlea. (Human Phenotype Ontology, HP_0000375)

Link: http://compbio.charite.de/hpoweb/showterm?id=HP:0000375
Set type: phenotype
Association: gene-phenotype associations by mapping disease genes to disease phenotypes
Measurement: association by data aggregation

Genes (8):
- ORC1 (origin recognition complex subunit 1)
- FOXI1 (forkhead box I1)
- COCH (cochlin)
- COL4A6 (collagen type IV alpha 6 chain)
- DDX11 (DEAD/H-box helicase 11)
- EYA1 (EYA transcriptional coactivator and phosphatase 1)
- SLC26A4 (solute carrier family 26 member 4)
- KCNJ10 (potassium inwardly rectifying channel subfamily J member 10)
